Organism: Mus musculus (genes given as human orthologs)
Source: Harmonizome dataset MPO Gene-Phenotype Associations
Set type: phenotype
Association: gene-phenotype associations from phenotyping studies of knockout mice
Measurement: association by various assays depending on phenotype

Genes (40):
- KCNJ6 (potassium inwardly rectifying channel subfamily J member 6)
- CASP3 (caspase 3)
- ANK3 (ankyrin 3)
- PTCH1 (patched 1)
- FOXP2 (forkhead box P2)
- CDK5R1 (cyclin dependent kinase 5 regulatory subunit 1)
- KLHL1 (kelch like family member 1)
- NFIA (nuclear factor I A)
- SKOR2 (SKI family transcriptional corepressor 2)
- PURA (purine rich element binding protein A)
- IL1RAPL1 (interleukin 1 receptor accessory protein like 1)
- GRID2 (glutamate ionotropic receptor delta type subunit 2)
- COMMD3-BMI1 (COMMD3-BMI1 readthrough)
- NR1D1 (nuclear receptor subfamily 1 group D member 1)
- MAPK8IP2 (mitogen-activated protein kinase 8 interacting protein 2)
- NEUROD4 (neuronal differentiation 4)
- AFF1 (ALF transcription elongation factor 1)
- RORA (RAR related orphan receptor A)
- CCND2 (cyclin D2)
- PRNP (prion protein (Kanno blood group))
- ARSA (arylsulfatase A)
- MYH10 (myosin heavy chain 10)
- SPTBN2 (spectrin beta, non-erythrocytic 2)
- CEND1 (cell cycle exit and neuronal differentiation 1)
- GM2A (ganglioside GM2 activator)
- CDKN2C (cyclin dependent kinase inhibitor 2C)
- ATP2B2 (ATPase plasma membrane Ca2+ transporting 2)
- PLXNA2 (plexin A2)
- CCR10 (C-C motif chemokine receptor 10)
- ACP2 (acid phosphatase 2, lysosomal)
- SLC9A1 (solute carrier family 9 member A1)
- GPR37L1 (G protein-coupled receptor 37 like 1)
- CACNA1A (calcium voltage-gated channel subunit alpha1 A)
- GAS1 (growth arrest specific 1)
- CNTNAP1 (contactin associated protein 1)
- THRB (thyroid hormone receptor beta)
- ATM (ATM serine/threonine kinase)
- UNC5C (unc-5 netrin receptor C)
- GRIN2C (glutamate ionotropic receptor NMDA type subunit 2C)
- CNTN1 (contactin 1)

Set: abnormal cerebellar molecular layer
any structural anomaly of the outermost layer of the cerebral cortex that contains the parallel fibers of the granule cells, interneurons such as stellate and basket cells, and the dendrites of the underlying Purkinje cells (Mammalian Phenotype Ontology, MP_0000889)
Link: http://www.informatics.jax.org/searches/Phat.cgi?id=MP:0000889
